Organism: Drosophila melanogaster
Source: Alliance of Genome Resources curated wild-type expression

Genes expressed here (2):
- PlexA (Plexin A): (pupal stage P6, immunohistochemistry) PMID:28632130; (pharate adult stage P8, immunohistochemistry) PMID:28632130
- Sema1a (Semaphorin 1a): (pupal stage P6, immunohistochemistry) PMID:28632130; (pharate adult stage P9, immunohistochemistry) PMID:28632130; 1 more

Further genes annotated to more specific terms (4):
- AstA-R1 (Allatostatin A receptor 1)
- cv-c (crossveinless c)
- dnc (dunce)
- ple (pale)

Structure: fan-shaped body tangential neuron
Neuron with a large arborization field that fills a layer of the fan-shaped body (FB) in both the transverse and longitudinal directions (Hanesch et al., 1989; Hulse et al., 2021). Their arbors do not usually show a separation into columns (Hanesch et al., 1989). As a population, these neurons arborize in all FB layers, but most cells target one layer (Hanesch et al., 1989; Hulse et al., 2021). They generally receive input in other regions and have presynaptic sites in the FB, but some are intrinsic to the FB (Hulse et al., 2021).
Identifier: FBbt:00003657
Synonyms: F-neuron; fan shaped neuron; fan-shaped neuron; FB tangential neuron; FBt; large-field neuron of fan-shaped body
Parent terms: is a large field neuron of the central complex
Child terms with annotated genes: adult lateral fan-shaped body tangential neuron (2); adult dorsal fan-shaped body tangential neuron (3); adult ventral fan-shaped body tangential neuron (3)
